cell leading edge
Homo sapiens, Harmonizome dataset COMPARTMENTS Text-mining Protein Localization Evidence Scores

The area of a motile cell closest to the direction of movement. (Gene Ontology, GO_0031252)

Set type: cellular component
Association: protein-cellular component associations from automated text-mining of biomedical literature
Measurement: association by text-mining

Genes (456):
RAC3, RAC1, CDC42, AKT1, CTTN, SRC, PXN, VASP, PAK1, VCL, FN1, VAV2, PLEK, DOCK1, WAS, PKN1, CRK, CNTNAP1, EZR, FSCN1, MCF2, BAIAP2, TIAM1, RAPH1, ARF6,
ARHGEF7, MSN, RAC2, ACTR2, FSCN3, FSCN2, PFN1, RDX, WASF3, VAV1, NFASC, MAG, ELMO2, NEXN, MARCHF7, PFN2, WASF2, PFN4, IQGAP1, INPPL1, CARMIL1, ARHGAP31, APBB1IP, SWAP70, GRB2,
ARPC3, FMN1, CDH1, CNTN2, ZYX, ACHE, TPM1, SPATA13, ARHGAP1, ILK, VAV3, FLNA, PARVB, CORO1B, KCNA2, NGF, DNM2, EPS8, WASL, LIMK1, GIT1, ANK1, GSN, FGD3, ASAP3,
EGFR, MBTPS1, ARHGAP35, ROCK2, KCNA1, BCAR1, CRKL, ARHGDIA, ARHGAP18, FHOD1, STARD13, DNAH8, ACTB, CDH2, IQGAP2, HGF, PLCG1, ACTG1, B3GNT6, RHOQ, FRMD1, EVL, NCKIPSD, MYLK, ANK3,
CD44, LAYN, ROCK1, CBL, ELMO3, SSH1, AMPH, PLCD1, DIAPH3, PLEKHG6, CYTH1, PLD2, CSF1, SPRY2, SH3YL1, TJP1, RAB34, CDKN2A, TFPT, SEBOX, MYO18A, ASAP1, DOCK5, ARF1, S1PR1,
NCK2, RHOB, CALM3, CALM2, CALM1, ANKRD28, CORO1C, SLC12A6, JUN, ARHGEF26, EPB41, NCK1, PACSIN2, BCAR3, ITGB1BP1, SYK, DGKZ, NRG4, KPTN, PALLD, B4GALT6, PLEK2, MARCKS, PLAU, ABI1,
ARHGEF2, ARF5, GMFG, PAK4, TESC, SCYL3, HRAS, FYB1, HACE1, SLC25A16, LCP2, ROCK1P1, PTPN11, EFS, INPP5A, PTPN12, CD2AP, ATP1B1, EPS8L3, ALS2, MYO9B, IGF1, PPFIA1, CTNND1, SPRY1,
HCLS1, AKIRIN1, TRIP10, NCKAP1, ARAP3, LIMA1, AGAP2, GAS7, PLS3, MAPK8, FYN, CYFIP2, OCRL, ABHD12B, CALD1, ITGA4, PAK2, RET, GLDN, RND1, WWC2, SLC12A7, RAP2B, ERBB2, PLS1,
CD302, CD82, DACT2, CDH5, PRX, MBP, SAR1A, ARF3, MMP9, INSR, RAB1B, GRB7, DOCK4, INS, MYO6, TNC, ST8SIA2, CFL1, DOCK8, TMEM97, MYO10, PTPN20, PTEN, RASGRP2, ITGB2,
MTSS1, SOS1, MYO1B, NHERF1, ACTN4, VAMP3, NHSL2, NHSL1, MAPK4, DBNL, ICAM1, ARPC2, SYP, TIAM2, SASH1, MET, INPP5D, CSK, NCAM1, PI3, FAT1, PLEKHH2, UGT8, NPHS1, TESK1,
ADGRF5, CDK20, WASF1, GDNF, SEMA3A, EFHD2, F2R, VEGFA, ICAM5, THBS1, NRP1, COMMD5, FGD1, SMURF1, GPM6A, KNG1, ARHGEF10L, EPS8L2, TYRO3, PODXL, RRAS, CYTH4, CARMIL2, EPS8L1, TF,
CXCL12, LGALS3, ACTA1, DIAPH1, ATE1, ITGB1, MTMR9, PARD6A, DLC1, IGF2BP1, ADGRE1, AIF1, MSH6, PDGFRB, FGD5, FAM215A, BAIAP2L1, DGKA, SRF, PRKD1, MICALL2, CALCA, CDC42EP2, SYNJ2, RAB5A,
DAPP1, MMP2, TRPV1, ITGB3, MIR197, LAMB2, NEBL, FGF1, PTK2, RICTOR, RALGDS, NRCAM, TGFB1, CDH11, SNAP23, FLNB, PLXNB1, NISCH, TPRKB, ADAP1, CAV1, PTPRD, CLASP2, NT5E, FGF2,
MYL12A, CHN1, NECTIN1, ITGB6, SLC41A2, CDC42BPA, HECTD1, PAK3, ARHGEF25, S100A4, BTK, MAP4K1, RTN4, PDE9A, EPHA2, CAPN2, ARHGEF6, ITGB5, ITGB4, NTN1, EFNB2, ARHGEF16, SRGAP3, CTNNA1, GAP43,
SNX9, MAP3K13, MMP14, GIT2, FLNC, ELMO1, SCN8A, WDR44, CXCR2, GBP5, LMBR1, HDAC6, AP3B2, DCP1B, KCNAB2, ALPG, LYN, ALPL, ALPP, LMCD1, RIN2, BCHE, STAT3, SH2D5, ARHGAP24,
NTN3, ACP3, PKD1, TBC1D24, MYO5A, WDR26, C5AR1, TRPA1, PHLDB1, CDH13, APBB1, ARHGEF10, MAP4K4, PTPN3, PARD3B, ARHGEF5, ZNF675, STX4, NF2, ACTR3, GAS6, WASH7P, CCNG2, WDFY1, TNFAIP1,
TRPV4, PLA2G1B, WASH6P, PARVG, ANXA2, TNR, GJB1, WASHC1, EFNB3, ALB, INPP5B, RALA, PHACTR4, SMPX, CCR10, USE1, LPCAT3, RIC8A, MYH9, INPP5K, LGALS8, PHLDB2, MEGF10, AQP1, BDNF,
DOCK2, CCDC88A, DVL3, GRP, PTGER1, MYO1A, MCF2L, RAB10, ITGA2, PTH, RHOBTB1, MOB1B, LTBP2, CADM2, FGD4, EIF5A2, CCDC88C, MTMR6, AKT2, ERBB3, GSK3A, DECR1, ITGB7, NAV3, WNT5A,
ITGB8, PSTPIP1, IGSF5, DPYSL3, RAPGEF1, DBN1
